potassium ion export across plasma membrane
Candida tropicalis MYA-3404, Gene Ontology annotations

The directed movement of potassium ions from inside of a cell, across the plasma membrane and into the extracellular region.

Identifier: GO:0097623
Synonyms: potassium export across plasma membrane; potassium ion export from cell
Parent terms: is a potassium ion transmembrane transport; is a export across plasma membrane
Aspect: biological process
Evidence codes: IEA electronic annotation

Genes annotated directly (1):
- CNH1 (Cnh1p): acts upstream of or within, IEA
